METARAMINOL
Homo sapiens, DGIdb

Targets (7):
- ADRA1A (adrenoceptor alpha 1A): TEND, TdgClinicalTrial
- CYP1A2 (cytochrome P450 family 1 subfamily A member 2): DTC
- CYP2C19 (cytochrome P450 family 2 subfamily C member 19): DTC
- CYP2C9 (cytochrome P450 family 2 subfamily C member 9): DTC
- CYP2D6 (cytochrome P450 family 2 subfamily D member 6 (gene/pseudogene)): DTC
- CYP3A4 (cytochrome P450 family 3 subfamily A member 4): DTC
- DRD2 (dopamine receptor D2): TTD
